# Signaling By WNT R-HSA-195721

Organism: Homo sapiens
Source: Enrichr library Reactome 2022
Set type: genes taking part in a curated pathway
Resource: https://reactome.org/download-data

Genes (294):
AGO1, AGO2, AGO3, AGO4, AKT1, AKT2, AMER1, AP2A1, AP2A2, AP2B1, AP2M1, AP2S1, ARRB2, ASH2L, AXIN1, AXIN2, BCL9, BCL9L, BTRC, CALM1, CAMK2A, CAV1, CBY1, CCDC88C, CDC73,
CHD8, CLTA, CLTB, CLTC, CREBBP, CSNK1A1, CSNK1E, CSNK1G2, CSNK2A2, CSNK2B, CTBP1, CTBP2, CTNNB1, CTNNBIP1, CUL1, CUL3, CXXC4, DAAM1, DACT1, DKK1, DKK2, DKK4, DVL2, DVL3, EP300,
FRAT1, FRAT2, FZD1, FZD2, FZD4, FZD6, FZD7, FZD8, FZD9, GNAO1, GNAT2, GNB1, GNB2, GNB3, GNB4, GNB5, GNG10, GNG11, GNG12, GNG13, GNG2, GNG3, GNG4, GNG5, GNG7,
GNG8, GNGT1, GNGT2, GSK3B, H2AB1, H2AC14, H2AC19, H2AC20, H2AC4, H2AC6, H2AC7, H2AJ, H2AX, H2AZ1, H2AZ2, H2BC1, H2BC11, H2BC12, H2BC12L, H2BC13, H2BC14, H2BC15, H2BC17, H2BC21, H2BC26,
H2BC3, H2BC4, H2BC5, H2BC9, H3-3B, H3-4, H3C13, H3C7, H4C15, HDAC1, HECW1, ITPR1, ITPR2, ITPR3, KAT5, KLHL12, KMT2D, KREMEN1, KREMEN2, LEF1, LEO1, LGR4, LGR5, LGR6, LRP5,
LRP6, MAP3K7, MEN1, MOV10, MYC, NCOA3, NFATC1, NLK, NRAS, PARD6A, PDE6A, PDE6B, PDE6G, PFN1, PIP5K1B, PLCB1, PLCB2, PLCB3, PORCN, PPP2CA, PPP2CB, PPP2R1A, PPP2R1B, PPP2R5A, PPP2R5B,
PPP2R5C, PPP2R5D, PPP2R5E, PPP3CA, PPP3CB, PPP3R1, PRICKLE1, PRKCA, PRKCB, PRKCG, PRKG1, PRKG2, PROC, PSMA1, PSMA2, PSMA3, PSMA4, PSMA5, PSMA6, PSMA7, PSMA8, PSMB1, PSMB10, PSMB11, PSMB2,
PSMB3, PSMB4, PSMB5, PSMB6, PSMB7, PSMB8, PSMB9, PSMC1, PSMC2, PSMC3, PSMC4, PSMC5, PSMC6, PSMD10, PSMD11, PSMD12, PSMD13, PSMD14, PSMD2, PSMD3, PSMD4, PSMD5, PSMD6, PSMD7, PSMD8,
PSMD9, PSME1, PSME2, PSME3, PSME4, PSMF1, PYGO1, PYGO2, RAC2, RBBP5, RBX1, RHOA, RNASE1, RNF146, RNF43, RORA, RPS27A, RSPO1, RSPO2, RSPO3, RSPO4, RUNX3, RUVBL1, RYK, SCRIB,
SEM1, SFRP1, SFRP2, SKP1, SMARCA4, SMURF1, SMURF2, SNX3, SOST, SOX13, SOX17, SOX2, SOX3, SOX4, SOX6, SOX7, SOX9, SRY, TCF7, TCF7L1, TCF7L2, TERT, TLE1, TLE2, TLE3,
TLE4, TLE5, TMED5, TNKS, TNKS2, TNRC6A, TNRC6B, TNRC6C, TRRAP, UBA52, UBB, UBC, USP34, USP8, VANGL2, VPS26A, VPS29, VPS35, WIF1, WLS, WNT1, WNT10A, WNT10B, WNT11, WNT16,
WNT2, WNT2B, WNT3, WNT3A, WNT4, WNT5A, WNT5B, WNT6, WNT7A, WNT7B, WNT8A, WNT8B, WNT9A, WNT9B, XIAP, XPO1, YWHAZ, ZNRF3, ZRANB1
